Organism: Homo sapiens
Source: HGNC gene groups

Members (6):
AMPD3, ADA, MAPDA, AMPD1, ADA2, AMPD2

Further genes annotated to more specific terms (8):
ADAD2 ADAT3 ADAR ADAT1 ADAT2 ADARB2 ADARB1 ADAD1

Gene group: Adenosine deaminase family
References: PMID:16245011.
Identifier: HGNC group 1302
Child terms with annotated genes: Adenosine deaminases acting on RNA (ADA) (8)
